Organism: Homo sapiens
Source: Gene Ontology annotations
Aspect: biological process
Evidence codes: IDA direct assay

Genes annotated directly (1):
- SIX3 (SIX homeobox 3): involved in, IDA PMID:18791198

GO term: forebrain dorsal/ventral pattern formation
The formation of specific regional progenitor domains along the dorsal-ventral axis in the developing forebrain.
Identifier: GO:0021798
Synonyms: forebrain dorsal-ventral pattern formation; forebrain dorsoventral pattern formation
Parent terms: is a dorsal/ventral pattern formation; part of forebrain regionalization
